# ionocyte

Organism: Danio rerio
Source: Alliance of Genome Resources curated wild-type expression
Aspect: zebrafish anatomy

Specialized epithelial cells involved in the maintenance of osmotic homeostasis. They are characterized by abundant mitochondria and ion transporters. In amniotes, they are present in the renal system. In freshwater fish, ionocytes in the skin and gills help maintain osmotic homeostasis by absorbing salt from the external environment.

Genes expressed here (14):
- tfe3b (transcription factor binding to IGHM enhancer 3b): (Pharyngula:Prim-5, RNA in situ) PMID:21932325; (Pharyngula:Prim-25, RNA in situ) PMID:21932325
- trpm7 (transient receptor potential cation channel, subfamily M, member 7): (Pharyngula:Prim-5, RNA in situ) PMID:23908157; (Hatching:Long-pec, RNA in situ) PMID:23908157
- gjb7 (gap junction protein beta 7): (Pharyngula:Prim-5, RNA in situ) PMID:35325106
- igfbp5a (insulin like growth factor binding protein 5a): (Larval:Day 4, RNA in situ) PMID:39791977; (Larval:Days 7-13, RNA in situ) PMID:39791977
- clcn2c (chloride voltage-gated channel 2c): (Larval:Day 5, RNA in situ) PMID:25236920; (Larval:Day 5, immunohistochemistry) PMID:26327813; 1 more
- ca2 (carbonic anhydrase 2): (Larval:Days 7-13, RNA in situ) PMID:23565095; (Hatching:Long-pec, RNA in situ) PMID:23565095
- foxi3b (forkhead box I3b): (Segmentation:5-9 somites, RNA in situ) PMID:30933982
- ca15a (carbonic anhydrase XVa): (Larval:Days 7-13, RNA in situ) PMID:23565095; (Hatching:Long-pec, RNA in situ) PMID:23565095
- ndrg1a (N-myc downstream regulated 1a): (Segmentation:14-19 somites, RNA in situ) PMID:34665878; (Pharyngula:Prim-5, RNA in situ) PMID:34665878
- trpv6 (transient receptor potential cation channel, subfamily V, member 6): (Larval:Days 7-13, RNA in situ) PMID:39791977; (Larval:Day 4, RNA in situ) PMID:39791977
- foxi3a (forkhead box I3a): (Segmentation:5-9 somites, RNA in situ) PMID:30933982; (Gastrula:Bud, RNA in situ) PMID:21104292; 1 more
- kcnj1a.1 (potassium inwardly rectifying channel subfamily J member 1a, tandem duplicate 1): (Pharyngula:Prim-5, RNA in situ) PMID:34558132; (Hatching:Long-pec, RNA in situ) PMID:34558132; 1 more
- slc4a1b (solute carrier family 4 member 1b (Diego blood group)): (Larval:Protruding-mouth, RNA in situ) PMID:25679789
- dlc (deltaC): (Segmentation:5-9 somites, RNA in situ) PMID:30933982; (Gastrula:Bud, RNA in situ) PMID:30933982

Further genes annotated to more specific terms (16):
vdra, ednraa, atp6v1ab, slc12a10.2, atp1b1b, slc4a4b, mir200b, grhl1, gata3, esrra, aqp1a.1, atp6v1aa, slc9a3.2, fxyd11, casr, nr3c1

Identifier: ZFA:0005323
Parent terms: is a anatomical entity; is a epithelial cell
Child terms with annotated genes: gill ionocyte (5); integument ionocyte (25)
